# glycine dehydrogenase (decarboxylating) activity

Organism: Homo sapiens
Source: Gene Ontology annotations
Aspect: molecular function
Evidence codes: EXP inferred from experiment; IBA biological aspect of ancestor; IDA direct assay; IEA electronic annotation; NAS non-traceable author statement; TAS traceable author statement

Catalysis of the reaction: N(6)-[(R)-lipoyl]-L-lysyl-[glycine-cleavage complex H protein] + glycine + H+ = N(6)-[(R)-S(8)-aminomethyldihydrolipoyl]-L-lysyl-[glycine-cleavage complex H protein] + CO2.

Genes annotated directly (1):
- GLDC (glycine decarboxylase): enables, EXP PMID:1993704; TAS PMID:1996985; IDA PMID:28244183; IEA; 1 more

Complexes and other annotated entities (1):
- Mitochondrial glycine dehydrogenase complex: enables, NAS PMID:28244183

Identifier: GO:0004375
Parent terms: is a oxidoreductase activity, acting on the CH-NH2 group of donors, disulfide as acceptor
